Organism: Homo sapiens
Source: Harmonizome dataset COMPARTMENTS Text-mining Protein Localization Evidence Scores
Set type: cellular component
Association: protein-cellular component associations from automated text-mining of biomedical literature
Measurement: association by text-mining

Genes (62):
- FBLL1 (fibrillarin like rRNA 2'-O-methyltransferase 1)
- NUCLEOLIN (nucleolin multifunctional protein)
- UBTF (upstream binding transcription factor)
- DCAF13 (DDB1 and CUL4 associated factor 13)
- NOL10 (nucleolar protein 10)
- NPB (neuropeptide B)
- URB2 (URB2 ribosome biogenesis homolog)
- NHP2 (NHP2 ribonucleoprotein)
- TAF1B (TATA-box binding protein associated factor, RNA polymerase I subunit B)
- SNHG29 (small nucleolar RNA host gene 29)
- WDR43 (WD repeat domain 43)
- TBL3 (transducin beta like 3)
- TOP1 (DNA topoisomerase I)
- UTP15 (UTP15 small subunit processome component)
- DNTT (DNA nucleotidylexotransferase)
- WDR46 (WD repeat domain 46)
- COIL (coilin)
- RPP14 (ribonuclease P/MRP subunit p14)
- NPM1 (nucleophosmin 1)
- SNU13 (small nuclear ribonucleoprotein 13)
- UTP18 (UTP18 small subunit processome component)
- NOLC1 (nucleolar and coiled-body phosphoprotein 1)
- UTP4 (UTP4 small subunit processome component)
- RPP38 (ribonuclease P/MRP subunit p38)
- SRSF2 (serine and arginine rich splicing factor 2)
- CBS (cystathionine beta-synthase)
- POP4 (POP4 ribonuclease P/MRP subunit)
- KRIT1 (KRIT1 ankyrin repeat containing)
- POLI (DNA polymerase iota)
- FGF3 (fibroblast growth factor 3)
- MKI67 (marker of proliferation Ki-67)
- MTAP (methylthioadenosine phosphorylase)
- ODF2 (outer dense fiber of sperm tails 2)
- NOP10 (NOP10 ribonucleoprotein)
- DEDD (death effector domain containing)
- ITGA2 (integrin subunit alpha 2)
- CTCFL (CCCTC-binding factor like)
- DNASE1 (deoxyribonuclease 1)
- RAD17 (RAD17 checkpoint clamp loader component)
- SOD1 (superoxide dismutase 1)
- ISG20 (interferon stimulated exonuclease gene 20)
- DDX21 (DExD-box helicase 21)
- MDK (midkine)
- DHX9 (DExH-box helicase 9)
- CFD (complement factor D)
- SUMO3 (small ubiquitin like modifier 3)
- SUMO2 (small ubiquitin like modifier 2)
- H4C3 (H4 clustered histone 3)
- H4C2 (H4 clustered histone 2)
- H4C1 (H4 clustered histone 1)
- H4C14 (H4 clustered histone 14)
- H4C8 (H4 clustered histone 8)
- H4C9 (H4 clustered histone 9)
- H4C11 (H4 clustered histone 11)
- H4C12 (H4 clustered histone 12)
- H4C15 (H4 clustered histone 15)
- H4C4 (H4 clustered histone 4)
- H4C5 (H4 clustered histone 5)
- H4C16 (H4 histone 16)
- H4C13 (H4 clustered histone 13)
- H4C6 (H4 clustered histone 6)
- CSNK2A1 (casein kinase 2 alpha 1)

Set: dense fibrillar component
A structure found in the nucleolus, which contains newly synthesized preribosomal RNA (pre-rRNA) and a collection of proteins. (Gene Ontology, GO_0001651)
